MRTO4
Homo sapiens, Enrichr library huMAP

Set type: proteins that physically interact with the named protein or belong to its complex
Resource: http://proteincomplexes.org/

Genes (31):
NOP56, NOL10, DDX27, RRS1, DDX24, DHX30, ZC3HAV1, RIOX2, GNL3, TSR1, TENT4B, AVEN, NOP16, WDR12, PES1, MYBBP1A, IGF2BP3, DKC1, DDX21, FTSJ3, STAU2, RBM28, NSA2, WDR36, RPS5,
SDAD1, NOP53, RPF2, MPHOSPH10, REXO4, EBNA1BP2
